Organism: Gallus gallus
Source: Gene Ontology annotations
Aspect: biological process
Evidence codes: IBA biological aspect of ancestor; IEA electronic annotation

Genes annotated directly (2):
- MDH1B: involved in, IEA; IBA
- FH (fumarate hydratase): involved in, IBA; IEA

Genes annotated directly: involved in, IEA (6):
D2HGDH MDH1 MDH2 ME1 ME3 SUCLG1

GO term: malate metabolic process
The chemical reactions and pathways involving malate, the anion of hydroxybutanedioic acid, a chiral hydroxydicarboxylic acid. The (+) enantiomer is an important intermediate in metabolism as a component of both the TCA cycle and the glyoxylate cycle.
Identifier: GO:0006108
Synonyms: malate metabolism
Parent terms: is a dicarboxylic acid metabolic process
